RTN1 (Homo sapiens): relations recorded in curated interaction databases

RTN1 interacts with ADRB2 (IntAct/BioGRID) [PMID 28298427]; ARL6IP5 (IntAct/BioGRID) [PMID 28514442]; ATP2A1 (BioGRID) [PMID 34079125]; BACE1 (HPRD) [PMID 15286784]; BCAP31 (BioGRID) [PMID 34079125]; BCL2L1 (BIND/BioGRID/HPRD) [PMID 11126360]; BLK (BioGRID) [PMID 33961781]; CCR4 (IntAct/BioGRID) [PMID 28298427]; CEP63 (IntAct) [PMID 35709258]; CFTR (IntAct) [PMID 36012204]; CHRM5 (IntAct/BioGRID) [PMID 28298427]; CKAP4 (BioGRID) [PMID 34079125]; CLU (IntAct) [PMID 25543119]; CMAS (IntAct) [PMID 25543119]; CUL1 (IntAct) [PMID 25543119]; CYB5R3 (IntAct/BioGRID) [PMID 28514442, 33961781]; DERL1 (BioGRID) [PMID 34079125]; DERL2 (IntAct/BioGRID) [PMID 28514442, 33961781]; DES (BioGRID) [PMID 33961781]; DHCR24 (BioGRID) [PMID 33961781]; DNTTIP2 (BioGRID) [PMID 33961781]; DRD2 (IntAct/BioGRID) [PMID 28298427]; DYRK2 (IntAct/BioGRID) [PMID 28514442, 33961781]; ELOVL5 (BioGRID) [PMID 34079125]; EMD (BioGRID) [PMID 34079125].
RTN1 interacts with EMG1 (BioGRID) [PMID 33961781]; EZR (BioGRID) [PMID 34079125]; F2RL1 (IntAct/BioGRID) [PMID 28298427]; FAM210B (IntAct/BioGRID) [PMID 28514442, 33961781]; FAM241A (IntAct/BioGRID) [PMID 28514442, 33961781]; FGFR1 (BIND/BioGRID) [PMID 15117958]; FHIP1B (IntAct/BioGRID/HPRD) [PMID 16189514]; GOLGA4 (IntAct) [PMID 25543119]; GSK3A (BioGRID) [PMID 36779422]; GSK3B (BioGRID) [PMID 36779422]; GYPB (IntAct/BioGRID) [PMID 28514442, 33961781]; H2AC21 (BioGRID) [PMID 33961781]; H3-7 (BioGRID) [PMID 33961781]; H4C1 (BioGRID) [PMID 33961781]; H4C11 (BioGRID) [PMID 33961781]; H4C12 (BioGRID) [PMID 33961781]; H4C13 (BioGRID) [PMID 33961781]; H4C14 (BioGRID) [PMID 33961781]; H4C15 (BioGRID) [PMID 33961781]; H4C16 (BioGRID) [PMID 33961781]; H4C2 (BioGRID) [PMID 33961781]; H4C3 (BioGRID) [PMID 33961781]; H4C4 (BioGRID) [PMID 33961781]; H4C5 (BioGRID) [PMID 33961781]; H4C6 (BioGRID) [PMID 33961781].
RTN1 interacts with H4C8 (BioGRID) [PMID 33961781]; H4C9 (BioGRID) [PMID 33961781]; HDAC8 (BioGRID) [PMID 19140693]; HNRNPC (BioGRID) [PMID 33961781]; HSD17B11 (BioGRID) [PMID 34079125]; HSD3B7 (BioGRID) [PMID 34079125]; HTT (IntAct) [PMID 32814053]; IFITM3 (BioGRID) [PMID 33961781, 34709727]; ITGB1 (BIND) [PMID 15117958]; LETM1 (BioGRID) [PMID 33961781]; LMBR1L (BioGRID) [PMID 31073040]; LMNA (BioGRID) [PMID 24623722]; LNPK (BioGRID) [PMID 34079125]; LRRC59 (BioGRID) [PMID 34079125]; LUC7L2 (BioGRID) [PMID 35831314]; MACROH2A1 (BioGRID) [PMID 33961781]; MANF (IntAct) [PMID 25543119]; MAPT (IntAct) [PMID 32812023, 35063084]; NAA40 (BioGRID) [PMID 33916271]; NDRG1 (BioGRID) [PMID 15922294]; NOC2L (BioGRID) [PMID 33961781]; NOL11 (BioGRID) [PMID 33961781]; NRAS (IntAct/BioGRID) [PMID 28514442]; NUP155 (BioGRID) [PMID 34079125]; OTULINL (BioGRID) [PMID 31056421].
RTN1 interacts with PLEKHF2 (IntAct/BioGRID/HPRD) [PMID 16189514]; PLSCR1 (IntAct/BioGRID) [PMID 28514442, 33961781]; PRNP (IntAct/BioGRID) [PMID 29791485]; PRXL2A (IntAct/BioGRID) [PMID 28514442, 33961781]; PSMA6 (IntAct) [PMID 25543119]; PTPN1 (BioGRID) [PMID 32877691]; PXMP2 (BioGRID) [PMID 34079125]; RAB3B (BioGRID) [PMID 34079125]; RAB5A (BioGRID) [PMID 34079125]; RAB7A (BioGRID) [PMID 34432599]; RAB9A (BioGRID) [PMID 34079125]; RAP1B (BioGRID) [PMID 33961781]; RDX (BioGRID) [PMID 34079125]; REEP5 (BioGRID) [PMID 34079125]; RTN2 (IntAct/BioGRID/HPRD) [PMID 15286784, 28514442, 33961781]; RTN3 (BioGRID/HPRD) [PMID 15286784, 33961781]; RTN4 (IntAct/BioGRID/HPRD) [PMID 15286784, 26186194, 28514442, 33961781, 35271311]; SCAMP2 (BioGRID) [PMID 33961781]; SDCBP (IntAct/BioGRID) [PMID 25416956]; SEC61B (BioGRID) [PMID 34079125]; SEC62 (BioGRID) [PMID 34079125]; SERPINE2 (IntAct/BioGRID) [PMID 28514442, 33961781]; SIGMAR1 (IntAct/BioGRID) [PMID 28514442, 33961781]; SLC7A3 (IntAct/BioGRID) [PMID 28514442, 33961781]; SMARCA5 (BioGRID) [PMID 33961781].
RTN1 interacts with SPAST (HPRD) [PMID 16602018]; SSR1 (BioGRID) [PMID 34079125]; SSRP1 (BioGRID) [PMID 33961781]; STIM1 (BioGRID) [PMID 34079125]; STX4 (BioGRID) [PMID 34079125]; STX7 (BioGRID) [PMID 34079125]; SUPT16H (BioGRID) [PMID 33961781]; SYNE3 (BioGRID) [PMID 34079125]; SYVN1 (BioGRID) [PMID 31056421]; TBL3 (BioGRID) [PMID 33961781]; TMEM120B (IntAct/BioGRID) [PMID 28514442, 33961781]; TMEM43 (IntAct/BioGRID) [PMID 28514442, 33961781]; TMEM70 (IntAct/BioGRID) [PMID 28514442, 33961781]; TMPO (BioGRID) [PMID 34079125]; TMT1A (IntAct/BioGRID) [PMID 28514442, 33961781, 34079125]; TOMM40 (BioGRID) [PMID 33961781]; TRIM67 (BioGRID) [PMID 36215168]; TYMS (IntAct/BioGRID) [PMID 28514442]; UGCG (IntAct/BioGRID/HPRD) [PMID 12873973, 25543119]; UTP15 (BioGRID) [PMID 33961781]; UTP18 (BioGRID) [PMID 33961781]; VARS1 (BioGRID) [PMID 35831314]; VASP (BioGRID) [PMID 34079125]; VIM (BioGRID) [PMID 34079125]; WDR3 (BioGRID) [PMID 33961781].
RTN1 interacts with ZYX (BioGRID) [PMID 34079125].